Mnt (max binding protein)
Mus musculus, TFLink, small-scale evidence

Targets (2):
- Ccnd2 (cyclin D2): inferred by curator [TRRUST]; PMID 16103876, 29087512
- Cdk4 (cyclin dependent kinase 4): inferred by curator [TRRUST]; PMID 12970171, 29087512
